# arginyl-tRNA--protein transferase activity

Organism: Bos taurus
Source: Gene Ontology annotations
Aspect: molecular function
Evidence codes: IEA electronic annotation

Catalysis of the reaction: an N-terminal L-alpha-aminoacyl-[protein] + L-arginyl-tRNA(Arg) = H+ + N-terminal L-arginyl-L-amino acid-[protein] + tRNA(Arg).

Genes annotated directly (1):
- ATE1 (arginyltransferase 1): enables, IEA

Identifier: GO:0004057
Synonyms: arginyl-tRNA protein transferase activity
Parent terms: is a aminoacyltransferase activity; is a catalytic activity, acting on a protein; is a catalytic activity, acting on a tRNA
